Paragigantocellular reticular nucleus, dorsal part
Mus musculus, Enrichr library Allen Brain Atlas

Set type: genes expressed above or below the brain average in a brain structure
Resource: http://www.brain-map.org/

Up-regulated or higher (301):
Abcc2, Acadl, Acp6, Adipor2, Agpat3, Aicda, Akap8, Aldoc, Alx1, Anapc2, Angptl1, Ankrd28, Ankrd35, Ankrd55, Anln, Antkmt, Apcs, Apobr, Arhgap28, Arl14, Armcx5, Art3, Artn, Asb14, Asb2,
Atmin, Atp8a2, Aurka, Awat1, Bicd2, Bivm, Bmpr1b, C10ORF2, C1qtnf3, C8ORF74, Capza3, Casp8ap2, Catsper2, Ccdc61, Cd320, Cd83, Cdr2l, Cimap1a, Cldn22, Clec4d, Clptm1l, Cnr2, Col13a1, Corin, Cpap,
Cstb, Ctrl, Cyth2, Dcdc5, Dennd3, Det1, Dmbt1, Crp, Dmbx1, Dmp1, Dmrt3, Dnajb7, Dnajc5b, Dnajc5g, Dstn, Dtd1, DUSP13, Edem1, Edil3, Eif5a2, Elf4, Elovl1, Entpd3, Eppin, Eps15l1, Eps8l1,
Ermp1, Esrrb, Esyt1, Etfrf1, Exog, F10, Fam124b, Fam162a, Fam170a, Fan1, Fbxw8, Fcf1, Fgfr4, Fggy, Fmo5, Folr2, Frrs1, Frs3, Gab1, Gabra6, Gas2l1, Get4, Ggn, Gjb1, Gjd4,
Glrx5, Glyat, Gpr141, Gpr37, Gpr75, Grem2, Gtf3a, H1f8, Hapln2, Hars1, Hax1, Hcrtr2, Heatr3, Hs1bp3, Hsd17b11, Hspb1, Ier3ip1, Ifngr1, Iho1, Il7r, Iqch, Irf7, Isg20, Itga2, Itprip,
Kcnj13, Kcnj8, Kcnk9, Kcp, Kifc3, Kiss1, Klhl25, Krt40, Ldlr, Lipa, LOC100129924, Lrp2bp, Lrrc27, Lrrc49, Lrriq4, Ly96, M6pr, Mab21l2, Manea, Map2k3, Mapk12, Mast4, Mbtps2, Mc4r, Mcf2,
Med8, Mepe, Micos10, Minar1, Mmaa, Mmp19, Mob3b, Mocs2, Mrgprx2, Mrpl46, Msto1, Mtor, Musk, Myh7, Myl12b, Myo1d, Myom3, Nde1, Ndufaf2, Ndufb5, Nedd1, Nek9, Nfatc2ip, Nhlrc2, Nhs,
Ninl, Nlrc4, Nme5, Nobox, Nr2f6, Nrbp1, Nsun6, Nup62, Ociad1, Ofd1, Olig3, Or10c1, Or13a1, Or51d1, Otx1, P2rx6, P2ry14, Palb2, Paqr4, Paqr8, Parg, Parp16, Pbx1, Pcyt1b, Pdcd6,
Pdcl2, Pdcl3, Pdik1l, Pdlim2, Pdss2, Pdzk1, Pfdn1, Phf20, Plcd4, Plxna3, Pm20d2, Pnp, Ppil1, Ppip5k2, Ppp1r3f, Prdm14, Prelp, Prpf4, Prr16, Psma7, Ptpn18, Pus7, Rag2, Rasgrp3, Raver1,
Rem1, Rgsl1, Ripor3, Rnf115, Rnf128, Rnft2, Rpl3l, Rtl5, Runx1, S100b, S1pr3, Sack1e, Sacm1l, Sall1, Scara5, Sdr39u1, Sema3a, Senp5, Septin1, Serac1, Serpinf1, Setdb1, Sfn, Spp1, Sgpp1, Sgsm3,
Slc25a31, Slc2a2, Slc35a3, Slc38a4, Slc45a2, Slco3a1, Snx22, Snx6, Sox6, Spast, Spint4, Spmap2, Stard10, Steap2, Syn3, Syt3, Syt4, TAS2R7, Tcf19, Tcp11l1, Tekt4, Thtpa, Thumpd2, Tigd4, Timd4,
Tmco1, Tmf1, Trat1, Tshz2, Tssc4, Ttbk2, Tubgcp6, Ube3c, Ubqln3, Ubxn11, Ufc1, Ugcg, Ugt8a, Utp15, Utp3, Vsx2, Xcl1, Yars1, Zbp1, Zc3h12c, Zfp341, Zfp639, ZNF454, ZNF616

Down-regulated or lower (300):
Aadat, Adam12, Aebp2, Agpat1, Agxt, Ahr, Alkbh4, Alkbh7, Amtn, Angel1, Ankdd1b, Anpep, Ap1s2, Apoh, Araf, Arhgap45, Asb17, Atcay, Atf7ip, Aup1, B3gat2, Bicdl2, Bmp15, Brpf3, Bsnd,
Bspry, C10ORF32, C10ORF82, C10ORF90, C11ORF49, C11ORF54, C12ORF71, C14ORF79, C17ORF53, C17ORF97, C1ORF56, C1qtnf2, C1rl, C21ORF2, C4ORF22, C9ORF152, Ccdc7a, Ccnl2, Cd70, Cdc42se1, Cdca3, Cdkl4, Cdx1, Cep57l1, Chac2,
Chrng, Chtf8, Cidec, Cldn18, Cog8, Col18a1, Cpt1b, Ctps2, Ctsa, Cwc15, Cxcl17, Cxcr3, Dapl1, Dbf4, Dclre1b, Dctn2, Dnaaf4, Doc2b, Dpp7, Dppa5a, Dtx2, Ehd2, Eif2ak1, Eif3m, Eif4ebp1,
Eif4ebp2, Emilin1, Eng, Enpp1, Erp27, Errfi1, Esco2, F3, Fam133b, Fam161b, Fam167b, Fam20a, Fam32a, Fam89a, Fancd2, Fblim1, Fbxl20, Fbxl8, Fbxo4, Fbxo43, Fcmr, Fgd6, Fgg, Filip1l, Fkbp14,
Foxo1, Ftsj1, FUT10, Gatd1, Gdpd2, Gga1, Gimap6, Gpr156, Gpr26, Gpr3, Gpr39, Grm8, Gtf2a2, Guca2b, Gucy2c, Hal, Hdx, Hmg20a, Hrh4, Htr6, Htra4, Icam2, Icam4, Ido2, Ifrd1,
Igfbp1, Igfbp5, Il31ra, Isl2, Itk, Kbtbd4, Kcne5, Kcnn3, Kcns2, KIAA2022, Klhdc4, Klhl28, Kras, Krt80, Ky, Lcn12, Lcn2, Lect2, Lhfpl4, LOC100132146, LOC728637, Lrg1, Lrit1, Lrrc2, Lrrc23,
Lrrc32, Lrrc3b, Lrrc42, Lsm1, Lsm11, Lsm6, Lyrm2, Mak16, Map3k15, Mark3, Matn4, Mbl2, Med25, Mfap2, Mis12, Mmp13, Morc1, Mpig6b, Mrc1, Mri1, Ms4a2, Pip, Mtx1, Myl6b, Myom1,
Narf, Nat14, Neto2, Nme8, Nop16, Nrap, Nsmce4a, Nup107, Nxnl1, Ocel1, Olr1, Or10p1, Or4b1, Or4q3, Osgep, P4ha3, Padi6, Pank3, Parp8, Pcdhgc3, Pck2, Pde8b, Pdia5, Phtf2, Piga,
Pirb, Pla2g1b, Plekhf1, Plxnc1, Pogk, Pole2, Polr1g, Polr2d, Pomgnt1, Pon2, Prex1, Prnd, Prrc1, Prss58, Ptchd3, Pth2r, Ptk2, Ptpn13, Ptprz1, Rab17, Rad51c, Rarres1, Rbm12, Rbm4b, Rbm8a,
Rcn3, Reep3, Rfwd3, Rgmb, Ripk1, Rnf135, Zfp36, Rnf144b, Rnf5, Rpl27, Rsl24d1, Sack1a, Sds, Scamp4, Scn5a, Sdhaf4, Serinc4, Sesn2, Sfxn1, Sh3bp2, Sirpb1a, Six2, Slc2a9, Slc35f4, Slc39a4,
Slc3a1, Slc4a1ap, Slc66a1, Smc2, Smtnl1, Smyd1, Snrnp70, Sorcs2, Spata4, Spmip8, Spsb2, Stt3b, Sult2b1, Sun5, Suz12, Svbp, Tagap, Tas1r1, Tbc1d10a, Tecpr1, Tert, Tesk2, Tex101, Tia1, Tlcd4,
Tm7sf2, Tm9sf1, Tmem239, Tom1, TPD52L3, Tram1, Trappc9, Ttc22, Ttc8, U2af2, Ucp2, Unc13b, Usp26, Usp30, Utp23, Wdr38, Wdr83, Wfdc5, Wfdc8, Yipf5, Zfp422, Zfp46, Zkscan14, ZNF286A, ZNF777
